BL5549 (DEK)
Homo sapiens, Harmonizome dataset NURSA Protein Complexes

Set type: protein complex
Association: protein-protein complex associations by identification of protein in complex recovered using IP-MS
Measurement: protein complex by immuno-precipitation followed by mass spectrometry

Genes (364):
ACTC1, ACTG1, ACTG2, ACTL6A, AHCY, ALYREF, AMPD2, APTX, ARHGAP6, ARID2, ARID4B, BANF1, BAZ1B, BCAS2, BRIX1, C2CD5, C4B, CBX3, CCAR1, CCAR2, CCDC141, CCT4, CCT5, CCT8, CDC5L,
CDK3, CEP170, CFL2, CHD4, CPS1, CRBN, CSNK2A1, CSNK2A2, CSNK2B, CSTA, DAP3, DCD, DDB1, DDX21, DDX23, DDX31, DDX5, DDX50, DDX55, DEK, DHX9, DIDO1, DKC1, DNAJC3, DSG1,
EBNA1BP2, EEF1A1, EEF1A2, EIF4A2, ELOA, ELOC, EML3, EPRS1, ERCC6, EXOSC10, EXOSC4, EXOSC7, EXOSC8, FASN, FBL, FHL2, FHL3, FIP1L1, FLG2, FLNA, GAPDH, GART, GCN1, GLYR1, GPHN,
GSTCD, GTF3C2, GTF3C4, GTPBP4, H1-1, H1-10, H1-3, H2AC18, H2AC7, H2AC8, H2AZ2, H2BC10, H2BC17, H3C15, H4C16, H4C7, HCFC1, HDAC1, HEATR1, HERC1, HLTF, HMGA1, HNRNPA1, HNRNPA2B1, HNRNPAB,
HNRNPC, HNRNPF, HNRNPH2, HNRNPM, HNRNPR, HNRNPU, HNRNPUL1, HP1BP3, HRNR, HSP90AA1, HSP90AB1, HSPA1B, HSPA1L, HSPA2, HSPA4, HSPA5, HSPA6, HSPA8, HSPA9, HSPB1, ILF2, ILF3, IMP3, IQGAP1, KANK2,
KATNAL2, KIF21A, KIF21B, KMT2A, LAS1L, LDHA, LDHB, LIG3, LMNA, LPIN3, LUC7L2, LUC7L3, LYAR, LYZ, MACROH2A1, MCM7, MDC1, MIDEAS, MKI67, MRPS16, MRPS18B, MRPS2, MRPS22, MRPS23, MRPS25,
MRPS27, MRPS28, MRPS5, MRPS9, MTHFD1, MTREX, MTUS1, MVP, MYBBP1A, MYH11, MYH9, MYL12B, MYL6, MYO18A, MYO1E, NAT10, NHP2, NIPBL, NME1-NME2, NOLC1, NOP10, NOP2, NOP56, NOP58, NPM1,
NUCLEOLIN, NUMA1, ORC1, OSBPL10, OSBPL11, OSBPL9, PABPC4, PARP1, PCMT1, PCNA, PDCD11, PDE4DIP, PELP1, PFKL, PFKM, PFKP, PFN1, PGK1, PGK2, PKM, POGZ, POLDIP3, POLE, POLR1A, POLR1E,
PPP1CB, PPP1CC, PRKDC, PRPF19, PRRC2C, PSIP1, PSMB3, PUF60, PWP2, RAB3IP, RBBP4, RBM25, RBM28, RBM39, RFC1, RFC2, RFC3, RFC4, RFC5, RIF1, ROCK1, ROCK2, RPA1, RPA2, RPA3,
RPL10, RPL10A, RPL11, RPL12, RPL13, RPL13A, RPL14, RPL15, RPL17P39, RPL18, RPL19, RPL21, RPL22, RPL23, RPL23A, RPL24, RPL27, RPL27A, RPL28, RPL3, RPL30, RPL31, RPL32, RPL34, RPL35,
RPL35A, RPL37A, RPL4, RPL5, RPL6, RPL7, RPL7A, RPL8, RPLP0, RPLP1, RPLP2, RPS10, RPS12, RPS13, RPS14, RPS15A, RPS16, RPS17, RPS18, RPS19, RPS2, RPS24, RPS25, RPS26, RPS27A,
RPS28, RPS3, RPS3A, RPS4X, RPS4Y1, RPS6, RPS7, RPS8, RPS9, RPSA, RRP7A, RUVBL1, RUVBL2, SCAF11, SCAF4, SEC23B, SEC24A, SEC24C, SEC24D, SENP3, SF3B3, SLTM, SMARCA1, SMARCA4, SMARCA5,
SMARCB1, SMARCC2, SNRNP200, SNRPD1, SNRPE, SOD1, SPATS2, SPTBN1, SRP14, SRPK1, SRSF7, SSRP1, STIP1, STRIP2, SUPT16H, TBC1D20, TBL3, TCF20, TCOF1, TEX10, TLE3, TMPO, TOP1, TOP1MT, TOP2A,
TOP2B, TP53BP1, TPD52, TPM3, TPM4, TRIM21, TRIM24, TRIM27, TRIM28, TRIM33, TSR1, TUBA1B, TUBA1C, TUBA3E, TUBAL3, TUBB, TUBB2A, TUBB4B, TUBB6, TUBB7P, U2AF1, U2AF2, UBR5, UBTF, VIM,
VPS13C, WDCP, WDHD1, WDR12, WDR36, WDR5, WDR82, XPC, XRCC1, XRCC5, XRCC6, YBX1, YBX3, YWHAE
